Organism: Pseudomonas aeruginosa PAO1
Source: Gene Ontology annotations
Aspect: cellular component
Evidence codes: IBA biological aspect of ancestor

Genes annotated directly (1):
- prs (ribose-phosphate pyrophosphokinase): part of, IBA

GO term: ribose phosphate diphosphokinase complex
A protein complex having ribose phosphate diphosphokinase activity.
Identifier: GO:0002189
Synonyms: phosphoribosylpyrophosphate synthetase complex; PRPP synthetase complex
Parent terms: is a transferase complex, transferring phosphorus-containing groups
